Organism: Homo sapiens
Source: Enrichr library DisGeNET
Set type: genes associated with a disease
Resource: https://www.disgenet.org

Genes (17):
- ABCB6 (ATP binding cassette subfamily B member 6 (LAN blood group))
- BCOR (BCL6 corepressor)
- CC2D2A (coiled-coil and C2 domain containing 2A)
- CD38 (CD38 molecule)
- DDX11 (DEAD/H-box helicase 11)
- FZD5 (frizzled class receptor 5)
- IGBP1 (immunoglobulin binding protein 1)
- INPP5E (inositol polyphosphate-5-phosphatase E)
- NAA10 (N-alpha-acetyltransferase 10, NatA catalytic subunit)
- NIPBL (NIPBL cohesin loading factor)
- PAX2 (paired box 2)
- PAX6 (paired box 6)
- RPGRIP1L (RPGRIP1 like)
- SALL2 (spalt like transcription factor 2)
- SALL4 (spalt like transcription factor 4)
- TMEM216 (transmembrane protein 216)
- TMEM67 (transmembrane protein 67)

Gene set: Coloboma of optic disc
